Set: wdr5
Organism: Homo sapiens
Source: Harmonizome dataset GeneRIF Biological Term Annotations
Set type: biological term
Association: gene-biological term associations from literature-supported statements describing functions of genes
Measurement: association by literature curation
WD repeat domain 5. This gene encodes a member of the WD repeat protein family. WD repeats are minimally conserved regions of approximately 40 amino acids typically bracketed by gly-his and trp-asp (GH-WD), which may facilitate formation of heterotrimeric or multiprotein complexes. Members of this family are involved in a variety of cellular processes, including cell cycle progression, signal transduction, apoptosis, and gene regulation. This protein contains 7 WD repeats. Alternatively spliced transcript variants encoding the same protein have been identified. [provided by RefSeq, Jul 2008] (NCBI Entrez Gene Database, 11091)

Genes (19):
- ASH2L (ASH2 like, histone lysine methyltransferase complex subunit)
- CCAR2 (cell cycle and apoptosis regulator 2)
- CUL4B (cullin 4B)
- DPY30 (dpy-30 histone methyltransferase complex regulatory subunit)
- EMSY (EMSY transcriptional repressor, BRCA2 interacting)
- H3-4 (H3.4 histone, cluster member)
- H3C15 (H3 clustered histone 15)
- HBG1 (hemoglobin subunit gamma 1)
- HCFC1 (host cell factor C1)
- KDM6A (lysine demethylase 6A)
- KMT2A (lysine methyltransferase 2A)
- KMT2C (lysine methyltransferase 2C)
- KMT2D (lysine methyltransferase 2D)
- PAXIP1 (PAX interacting protein 1)
- RBBP5 (RB binding protein 5, histone lysine methyltransferase complex subunit)
- RBP5 (retinol binding protein 5)
- SOX9 (SRY-box transcription factor 9)
- SRY (sex determining region Y)
- WDR5 (WD repeat domain 5)
